Capra ibex: curated Gene Ontology annotations
Source: UniProt-GOA
Evidence codes: ISS sequence or structural similarity

Golgi apparatus (cellular component, GO:0005794)
- TLR2 (Toll-like receptor 2): located in, ISS

extracellular region (cellular component, GO:0005576)
- MSTN (Growth/differentiation factor 8): located in, ISS

membrane (cellular component, GO:0016020)
- TLR2: located in, ISS

membrane raft (cellular component, GO:0045121)
- TLR2: located in, ISS

mitochondrial inner membrane (cellular component, GO:0005743)
- MT-CYB (Cytochrome b): located in, ISS

identical protein binding (molecular function, GO:0042802)
- MSTN: enables, ISS

cellular response to diacyl bacterial lipopeptide (biological process, GO:0071726)
- TLR2: involved in, ISS

cellular response to triacyl bacterial lipopeptide (biological process, GO:0071727)
- TLR2: involved in, ISS

myoblast migration involved in skeletal muscle regeneration (biological process, GO:0014839)
- MSTN: involved in, ISS

positive regulation of lamellipodium assembly (biological process, GO:0010592)
- MSTN: involved in, ISS

positive regulation of macrophage chemotaxis (biological process, GO:0010759)
- MSTN: involved in, ISS
